GO term: CDP-choline pathway
Species: Aspergillus nidulans FGSC A4
Database: Gene Ontology annotations
Description: The phosphatidylcholine biosynthetic process that begins with the phosphorylation of choline and ends with the combination of CDP-choline with diacylglycerol to form phosphatidylcholine.
Identifier: GO:0006657
Synonyms: Kennedy pathway; phosphatidylcholine biosynthesis from choline
Parent terms: is a phosphatidylcholine biosynthetic process
Aspect: biological process
Evidence codes: IEA electronic annotation

Genes annotated directly (1):
- ANIA_01357 (choline-phosphate cytidylyltransferase): involved in, IEA
